Bambusicola thoracicus: curated Gene Ontology annotations
Source: UniProt-GOA
Evidence codes: ISS sequence or structural similarity

macrophage activation (biological process, GO:0042116)
- IFNG (Interferon gamma): involved in, ISS

response to interleukin-18 (biological process, GO:0070673)
- IFNG: involved in, ISS

extracellular region (cellular component, GO:0005576)
- IFNG: located in, ISS

mitochondrial inner membrane (cellular component, GO:0005743)
- MT-CYB (Cytochrome b): located in, ISS
